Disease: Obstructive asymmetric septal hypertrophy
Species: Homo sapiens
Database: DisGeNET, curated associations
UMLS: C0597124
Class: Disease or Syndrome

Associated genes (7):
- MYBPC3 (myosin binding protein C3): score 0.30; CTD; 3 papers
- MYH6 (myosin heavy chain 6): score 0.30; CTD; 1 papers
- MYH7 (myosin heavy chain 7): score 0.30; CTD; 1 papers
- MYL2 (myosin light chain 2): score 0.30; CTD; 1 papers
- TNNI3 (troponin I3, cardiac type): score 0.30; CTD; 3 papers
- TNNT2 (troponin T2, cardiac type): score 0.30; CTD; 2 papers
- TPM1 (tropomyosin 1): score 0.30; CTD; 1 papers
